# TE1

Organism: Homo sapiens
Source: Harmonizome dataset CCLE Cell Line Gene CNV Profiles
Set type: cell line
Association: gene-cell line associations by copy number variation of gene across cell lines
Measurement: copy number variation by microarray

A immortal human esophagus-derived cell line cell that has the characteristics: Human cell line derived from esophageal cancer. Squamous cell carcinoma. TKG0462(Deposited from Tohoku Univ.). (Cell Line Ontology, CLO_0051369)

High copy number (1303):
LINC00840, APOB, LDAH, RHOB, GDF7, HS1BP3, LINC00619, LOC728819, SIX3, LINC01121, MIR548AD, PREPL, LRPPRC, SIX2, DYNC2LI1, SLC3A1, ABCG5, PPM1B, PLEKHH2, SRBD1, CDC42EP3, LOC100288911, CYP1B1, CYP1B1-AS1, KCNG3,
ATL2, LOC388942, CDKL4, LINC02898, PKDCC, MAP4K3, LOC728730, HNRNPLL, RORB, OSTF1, NMRK1, C9orf40, CARNMT1, GEMIN6, MORN2, DHX57, THUMPD2, CYP2C19, LHCGR, STPG4, STON1, CALM2, TMEM247, FOXN2, LINC01118,
ATP6V1E2, LINC01119, CRIPT, RHOQ, PIGF, MCFD2, PPP1R21, MSH6, FBXO11, SOCS5, TTC7A, MIR548AU, MIR1301, DNMT3A, DTNB, SLC37A2, SLC8A1, ABCG8, POMC, OXGR1, CEBPZ, SULT6B1, CEBPZOS, PRKD3, GPATCH11,
NDUFAF7, STRN, FEZ2, QPCT, HEATR5B, EIF2AK2, VIT, LINC00359, CRIM1, ASXL2, PRKCE, TMEM178A, LOC375196, ARHGEF33, SOS1, EML4, DNAJC27, EFR3B, COX7A2L, TRPM6, DNAJC27-AS1, LOC645949, FSHR, SLC8A1-AS1, FAM228A,
EPCAM, MIR559, KCNK12, MSH2, EPAS1, GTF2A1L, STON1-GTF2A1L, DIAPH3-AS2, PCDH20, TDRD3, DIAPH3-AS1, SPDYA, FOSL2, PPP1CB, TRMT61B, LOC100505716, PLB1, MYADML, SLC30A6, XDH, NLRC4, EHD3, YIPF4, SPAST, DPY30,
PUM2, SDC1, MIR3169, CAPN14, GALNT14, SNRPD3, GGT1, LRRC75B, SRD5A2, SLC35F6, CENPA, KCNK3, CIB4, CIMIP2C, DPYSL5, OTOF, PCARE, DIAPH3, ITSN2, MIR4765, CAMKMT, CRYBB3, CRYBB2, CENPO, PTRHD1,
ADCY3, KIF3C, CNTN5, MTA3, HAAO, OXER1, PCDH17, DRC1, SELENOI, KLHL29, GUCD1, ATAD2B, UBXN2A, WDCP, MFSD2B, FAM228B, TP53I3, FKBP1B, SF3B6, PFN4, CAD, AGBL5, ATRAID, TMEM214, MAPRE3,
PRR30, PREB, ABHD1, SLC5A6, OST4, CGREF1, TCF23, EMILIN1, KHK, TRIM54, MPV17, SLC30A3, UCN, DNAJC5G, FAT3, TSLIG3A, TTC27, LOC100271832, DYNC2H1, CAPN13, POM121L10P, GGT5, POM121L9P, BCRP3, ARHGAP42,
MIR4263, KIAA1671, LOC100128531, LHFPL7, CLIP4, TOGARAM2, ADGRF3, HADHB, HADHA, TOP1P2, PIWIL3, TIMM23, NCOA1, HS6ST3, MMP13, DCUN1D5, MMP3, MMP1, MMP10, MMP12, WTAPP1, ANGPTL5, CEP126, RMDN2, RAB10,
LINC00486, VPREB1, MIR3920, TRPC6, ADORA2A-AS1, SPECC1L, ADORA2A, UPB1, SLC25A1, MSMB, TSSK2, ESS2, GSC2, NCOA4, GTF3C2, GTF3C2-AS1, EIF2B4, MIR558, RASGRP3, SUSD2, PCSK5, SGSM1, LBH, YPEL5, SNORD92,
SNORD53, GAREM2, MMP8, MMP27, MMP20, MMP7, TMEM123, BIRC2, BIRC3, PGR, MIF-AS1, MIF, TUBB6, AFG3L2, PRELID3A, BMS1P20, KRTCAP3, FNDC4, NRBP1, GCKR, IFT172, BIRC6, CLTCL1, DDT, DDTL,
DGCR11, DGCR5, OR7E156P, LTBP1, ZNF512, SLC4A1AP, GPN1, SUPT7L, CCDC121, SPATA31H1, RBKS, MRPL33, BABAM2-AS1, CABIN1, BABAM2, MRPL40, ZFAND4, SPIRE1, AGAP4, YAP1, OR13A1, ALOX5, LINC01126, ZFP36L2, CFAP300,
SMARCB1, DERL3, SLC2A11, CHCHD10, C22orf15, VPREB3, ZNF70, MMP11, HIRA, NRXN1, MIR3156-1, IGLL3P, DGCR2, SNORD98, TET1, CXCL12, MARCHF8, TMEM72, KIFBP, DDX21, DDX50, TOP3B, SNX17, ZNF513, FTH1P3,
PPM1G, SLC29A3, CCAR1, KCNB2, C22orf39, UFD1, LINC00691, CLDN5, CDC45, NR1D2, GSTT2B, LCLAT1, RGL4, CES5AP1, ZDHHC8BP, ANKRD30BP3, IGLL1, GUSBP11, PRR20A, PRR20B, PRR20C, PRR20D, PRR20E, LOC100130539, UBE2E2,
ZNF22-AS1, DEPP1, RASSF4, ZNF22, DNA2, SLC25A16, PPM1F, HERC4, SIRT1, PBLD, HNRNPH3, ATOH7, RUFY2, THRB-AS1, MIR4792, VPS26A, TSPAN14, WDR43, THRB, NKIRAS1, RPL15, UBE2E1, DNAJB12, ANAPC16, SPOCK2,
STOX1, YPEL1, OSBPL10-AS1, THADA, RARB, WASHC2C, POM121L8P, LRP5L, SRGN, LINC00693, COL13A1, RSU1P2, SERPIND1, SH2D4B, MYPN, PSAP, VSIR, GADL1, LINC00895, SUPV3L1, POM121L1P, GGTLC2, DYDC2, DYDC1, MAT1A,
PRXL2A, ROCK1P1, OXSM, NGLY1, TOP2B, MIR4442, LINC00692, HK1, TACR2, MICU1, NEK10, CHST3, DDIT4, ASCC1, AGAP7P, MAPK1, MIR301B, MIR130B, YDJC, PPIL2, SDF2L1, CCDC116, SGPL1, PCBD1, PRF1,
UNC5B-AS1, UNC5B, STT3B, USP14, THOC1, MIR4676, STARD3NL, LRMDA, SLC4A7, AOAH-IT1, EOMES, SNORA14B, LINC00841, MIR1200, TOMM20, NEUROD6, AOAH, FBXW4P1, HERPUD2, C10orf105, CDH23, PRAME, HKDC1, PLA2G12B, OIT3,
CRKL, DNAJC12, SNAP29, GGT8P, TGFBR2, ZNF280A, ZNF280B, LRRC3B, ADCYAP1R1, AQP1, GHRHR, BCR, LOC642361, MATCAP2, ANLN, LOC648691, EEPD1, GP1BB, SEPTIN5, SEPT5-GP1BB, MTRNR2L5, RAB36, GARS1, LOC401320, GGCT,
NOD1, AP3M1, COLEC12, PLAU, C10orf55, VCL, DKFZP586I1420, TBATA, DNAJC9-AS1, ANXA7, CFAP70, MRPS16, DNAJC9, MSS51, ECD, NUDT13, FAM149B1, ZNF860, VPS41, OSBPL10, CFAP144P1, GPR141, AZI2, SFRP4, EPDR1,
NME8, INMT, CRHR2, UBE2L3, CMC1, GPD1L, P4HA1, UBP1, FBXL2, PPP1R17, DPY19L2P1, TMEM254, TMEM254-AS1, SEPTIN7, CNOT10, TMPPE, CCR4, SUSD5, CRTAP, GLB1, TRIM71, ANXA11, SGO1, RAB5A, EFHB,
SGO1-AS1, PP2D1, TYSND1, AIFM2, SAR1A, PRR15, FKBP14, MTURN, PLEKHA8, MIR550A1, MIR550B1, PDCD6IP, PLAC9, SCRN1, ZNRF2, INMT-MINDY4, MINDY4, ADCYAP1, CLASP2, MACROH2A2, CLUL1, TYMS, TYMSOS, NEUROG3, FAM241B,
AMPH, ITPRID1, LINC00857, RTL10, PPP3CB, ZNF488, PI4KA, MIR4761, MIR185, ARVCF, TXNRD2, GLUD1P3, BMS1P4, NODAL, LRRC20, EIF4EBP2, USP54, POFUT4, SEC24C, CHCHD1, LRRTM3, LOC401324, DPY19L1, MIR550A2, MIR550B2,
LINC00997, ZNRF2P1, NPSR1-AS1, LSM5, NPSR1, LOC100130673, MCU, DRICH1, AVL9, CMTM6, TSPAN15, CMTM8, DYNC1LI1, CMTM7, LOC100506497, TRIL, PALD1, TRAFD1, MBL1P, SFTPD, LOC100288974, ELMO1, WIPF3, VENTXP7, ZSWIM8-AS1,
NDST2, ZSWIM8, MPLKIP, JAZF1-AS1, ZCWPW2, KAT2B, POU6F2-AS1, CDK13, DPY19L1P1, CPVL, LOC100506895, YAE1, LOC646999, RALA, LINC00265, STK17A, MIR3943, PSMA2, C7orf25, MRPL32, AGAP6, MIR650, YES1, ZNF503-AS2, ZNF503,
ZNF503-AS1, COMTD1, VDAC2, TBX1, GNB1L, WASHC2A, COA1, AGAP5, MYOZ1, SYNPO2L, COMT, TBX20, TANGO2, TRMT2A, MIR1306, MIR3618, DGCR8, NPFFR1, PPA1, HIC2, ZCCHC24, PPIF, NT5C3A, ZMIZ1-AS1, RP9P,
CAMK2G, PDE1C, KBTBD2, HOXA2, HOXA1, HOTAIRM1, ANXA2P3, GDF2, TMEM72-AS1, GDF10, BLVRA, MRPS24, URGCP-MRPS24, URGCP, RBP3, TAX1BP1, LOC1720, UBE2D4, POLR2J4, JAZF1, ENOSF1, MIR4791, CREB5, CHN2, MIR148A,
GLI3, CETN1, LOC284865, LINC00896, ZDHHC8, LOC388849, RANBP1, MIR1286, NPY, LINC00856, OSBPL3, SNX10, GSDME, CBX3, KIAA0087, RP9, LINC02860, HNRNPA2B1, INHBA-AS1, LOC441204, NFE2L3, INHBA, PALS2, RBMS3, BMPER,
SKAP2, TMEM191C, ASAH2, HOXA13, HOXA11, HOXA11-AS, HOTTIP, HOXA10, HOXA7, HOXA6, HOXA5, HOXA4, HOXA3, HOXA9, HOXA10-HOXA9, HOXA-AS3, MIR196B, HOXA10-AS, NAPG, APCDD1, DUSP13B, DUSP29, NUP42, TMEM121B, KAT6B,
SAMD8, TXNDC2, ZMIZ1, VAPA, RAB31, BID, BCL2L13, CLK2P1, FAM221A, CCDC126, RPS2P32, TRA2A, GPNMB, MALSU1, IGF2BP3, HDHD5, HDHD5-AS1, ADA2, CECR3, KCNH8, CYCS, NPVF, SPMIP4, IL17RA, PRPS1L1,
SNX13, DGCR6L, LOC100506178, IL6, TOMM7, MIR550A3, DPY19L2P3, ZNRF2P2, SNORD93, SPMIP9, EIF2AK3, ATP6V1E1, CECR2, FKBP9, ZNF385D, PPP4R1, HYCC1, TWSG1, RALBP1, KCNMA1, SATB1, PI4KAP2, FOXI3, EVX1, ACTR3BP2,
RSPH14, GNAZ, SP4, FAM133DP, RPL23P8, SP8, HIBADH, ABCB5, FERD3L, GAB4, LRRC30, MIR3198-1, THNSL2, DLG5-AS1, RPS24, POLR3A, PIEZO2, DLG5, ASAH2B, TMEM196, HECW1, FUNDC2P2, TRABD2A, SUCLG1, DNAH6,
CDCA7L, TGOLN2, CTNNA2, A1CF, LOC646762, GNAL, LAMA1, RTN4R, LINC00668, ARHGAP22, TWIST1, FAM133CP, RPL13AP5, RPIA, ANKRD36BP2, MIR4436A, MAPK8, MACC1-AS1, MACC1, ST3GAL5, NRBF2, NDUFV2, ANKRD12, TMEM273, CECR7,
FAM170B-AS1, FAM170B, HSFY1P1, JMJD1C-AS1, MIR4294, VSTM4, MIR1296, KLHL7, KDM3A, RAPGEF5, MIR3924, SMYD1, FABP1, KRCC1, MIR4780, LINC01553, CCDC6, POLR1F, MIR3146, TMSB10, CDK1, MIR605, ADK, CHMP3, UBE2D1,
TFAM, CISD1, IPMK, MIR3714, LOC90784, RTKN2, TMEM26, MRLN, SLC16A9, KLHL7-DT, MIR4779, MRPL35, LRRC18, BBS9, SETMAR, ITGB8, SNORD94, PHYHIPL, MIR4790, ELMOD3, CAPG, SH2D6, ARID5B, VAMP8, RETSAT,
DNAH11, DAZL, REEP3, RHOBTB1, RAB12, MTCL1, ARHGAP28, CD8A, CD8B, SFTPA2, CRPPA-AS1, RNF103, PTCD3, FAM13C, KCMF1, PLCL2, ARL8B, EDEM1, TCF7L1, EGR2, ADO, ATOH8, LOC284950, BZW2, MIR5100,
SDHB, STK31, BMS1, IMMT, CABCOCO1, WDFY4, GNLY, SFTPB, CSTF2T, PADI2, LOC339862, VAMP5, TMEM150A, C2orf68, RNF181, USP39, LINC00839, ZNF37BP, KLHL22, ZNF74, MAT2A, LOC100630918, GGCX, NUTM2A, JMJD1C,
GALM, SRSF7, SGMS1, MEOX2, SUMF1, TBC1D5, BHLHE40-AS1, OGDHL, C10orf53, PEX26, EGOT, BHLHE40, TSPAN13, P2RX6, P2RX6P, SLC7A4, LRRC74B, C10orf71, DPH3, OXNAD1, DRGX, AHR, SOSTDC1, ANKMY2, CTNNA3,
TARP, SEPTIN14P20, SLC25A18, REEP1, ZNF33B, POM121L4P, TMEM191A, ANK3, MED15, MICAL3, AGR2, SCARF2, STEAP1B, PGBD3, CCT8L2, TPTEP1, RFTN1, LOC100192426, POLR1A, AIFM3, LZTR1, THAP7-AS1, THAP7, LRRC74BNL, SLC18A3,
CHAT, HDAC9, TUBA8, XKR3, ANAPC1P1, LRRC72, BICC1, COLQ, MIR4270, METTL6, EAF1, FLJ41941, ITPR1, BCRP2, MIR648, HACL1, CRPPA, AGR3, ERCC6, SH3BP5-AS1, COL6A4P1, NR2C2, CAPN7, RBSN, FGD5-AS1,
MRPS25, SH3BP5, OR5L2, MC5R, OR5D13, ADAMTS14, ALK, FGD5, SUGCT, MIR563, LINC00606, MBL2, HRH1, ANKRD62P1-PARP4P3, LRRN1, OR5D18, OR5D14, OR5L1, HNRNPA3P1, SLC6A6, MIR4526, MIMS1, ANKRD28, RNMT, BTD,
CCDC174, ZNF485, ZNF32-AS3, ZNF32-AS2, ZNF32-AS1, ZNF32, RET, GHRLOS, SEC13, GHRL, LINC00852, MIR885, XPC, LSM3, CHCHD4, TMEM43, TRNT1, CRBN, MFAP2, IL5RA, SLC6A11, SLC6A1-AS1, MIR5190, MIR4278, H2BP1,
FCGR1BP, SRD5A1, TENT4A, NTSR1, MC2R, GRIP2, OR5D16, LINC00029, LINC01056, LINC01020, FAM194C, ICE1, ATP13A2, TRIM49, ZNF365, LDLRAD4-AS1, TRIM51, LINC01018, EIF5AL1, LINC00659, UBE2QL1, OGFR, MRGBP, COL9A3, DPH3P1,
TCFL5, DIDO1, BHLHE23, LINC00312, GID8, PCMTD2, EPHA2, SLC17A9, SLC6A1, RUMY2, BRK1, CSGALNACT2, RASGEF1A, TBX15, HAR1B, NSUN2, HAR1A, HELZ2, ZNF487, FGD5P1, FXYD4, HNRNPF, LINC02145, MED10, ZNF239,
SYT15, CEP76, VGLL4, PTPN2, MIR124-3, PSMG2, CEP192, LCE1D, SEH1L, SOX18, C20orf204, RAD18, HDAC11, GPRIN2, RGS19, LKAAEAR1, NPBWR2, SSUH2, PRPF6, ZNF512B, SAMD10, UCKL1-AS1, CXADRP3, POTEC, FRMPD2,
PPDPF, CAV3, OXTR, TATDN2, MKRN2, NUP210, LHFPL4, TCEA2, LOC63930, MIR4326, ARFGAP1, DKK1, PRKG1-AS1, FANCD2OS, CFAP90, FASTKD3, LOC401052, CIDECP1, IRX2-DT, FANCD2, IRX2, MYT1, WNT7A, FLJ16779, YTHDF1,
FNDC11, PTK6, SRMS, TMEM40, CROT, TPRXL, EEF1A2, GMEB2, TAMM41, BEND3P3, CYP4F35P, RUNDC3B, CHRNA4, MKRN2OS, TSEN2, MTG2, PSMA7, LINC00705, SS18L1, LSM14B, MANCR, ADAMTS16, ATG7, NKAIN4, MTRR,
BIRC7, MIR3196, TIMP4, PPARG, SYN2, TPD52L2, ABHD16B, EMC3, SLCO4A1-AS1, SLCO4A1, ATP2B2, MIR647, MIR1914, UCKL1, WARS2, PTPRM, SLC25A40, MIR941-3, MIR941-2, MIR941-1, MIR941-4, DNAJC5, MIR1257, LCE1E, OR5I1,
TAS2R1, IRX1, CNTN4-AS2, ZGPAT, COL20A1, MIR4458, MIR4458HG, MIR133A2, MIR1-1HG, MIR1-1, CRMA, LOC729506, ABCB4, OR10AG1, LOC442132, MIR4636, CAND2, RPL32, SNORA7A, FBLN2, AKR1E2, SNORD123, SNHG18, SRGAP3, VHL,
PRRT3-AS1, CRELD1, PRRT3, GRM7, POU6F2, LOC285074, ADAM30, HRH3, IQSEC1, IGLL5, DBF4, IRAK2, ARFRP1, TNFRSF6B, EMBP1, ANKRD20A5P, IRX4, ADCY2, RTEL1-TNFRSF6B, RTEL1, STMN3, TADA3, ARPC4, BRPF1, OGG1,
CAMK1, THUMPD3-AS1, THUMPD3, SETD5, KCNQ2, LINC00622, HSD3B2, HAO2, SDK1, OR7E5P, LINC00620, ATPSCKMT, ZNF697, HSD3B1, MTMR14, ABCB1, NELL1, MIR4758, CIDEC, JAGN1, IL17RE, IL17RC, MARCHF6, CPNE9, CCT5,
ROPN1L, ANKRD33B, LIME1, SLC2A4RG, CNTN4, OR5W2, NBPF7P, REG4, HMGCS2, MIR3156-2, FAM131C, LINC01019, CLCNKB, LOC441666, CLCNKA, LMCD1-AS1, LOC644669, MIR4277, RBBP8NL, NDUFS6, MRPL36, ARPC4-TTLL3, TTLL3, RPUSD3, RPS21,
CABLES2, LDLRAD4, DGCR6

Low copy number (573):
NAP1L4, CRADD, SRPX, NUDT21, AMFR, OGFOD1, INTS5, GANAB, UQCC3, UBXN1, SNORA57, CSKMT, C11ORF48, ROM1, B3GAT3, LRRN4CL, HNRNPUL2, BSCL2, GNG3, TTC9C, HNRNPUL2-BSCL2, ACBD4, GFOD2, PLRG1, FGA,
FGG, LRAT, RBM46, NXF1, WDR74, STX5, ICOS, CTLA4, SCGB2A2, CTBS, PIN1P1, CMTM3, CMTM2, CKLF, CMTM1, CKLF-CMTM1, CMTM4, EML3, MTA2, PEX7, ADM, MIR4485, MTRNR2L8, NMT1, DCAKD,
SFRP2, TLR2, RNF175, RANBP10, ANXA2P1, FGB, DENND1B, LGI1, SNORA3A, RPL27A, TRIM66, SNORA3B, WEE1, TMEM9B, MIR5691, NRIP3, AKIP1, KRT8P41, SCUBE2, LOC440028, SNORA23, LOC644656, C11orf16, ZNF143, SWAP70,
ASCL3, IPO7, SBF2-AS1, TSNAXIP1, SLIT2-IT1, MIR218-1, CCDC59, PARVA, LYVE1, RNF141, ZBED5, EIF4G2, SNORD97, ZBED5-AS1, RIC3, NLRP10, OR10A6, OR5P3, CYB5R2, MND1, TRIM2, EFHC2, KRTAP5-AS1, KRTAP5-2, KRTAP5-4,
DUSP8, KRTAP5-1, KRTAP5-5, IFITM10, CTSD, METTL25, FAM99B, KRTAP5-6, KCNQ1DN, TRPM5, CD81, TSSC4, TSPAN32, C11orf21, ASCL2, MIR4299, PHLDA2, SNORA54, CDKN1C, SLC67A1-AS, SLC67A1, SLC34A2, CSNK2A3, CTR9, NPY2R,
OR2D3, OR10A2, OR10A4, OR2D2, ZNF214, RBMXL2, NLRP14, FHDC1, EIF3F, OR10A3, OVCH2, OR7E12P, ZNF195, ATP2C1, MRGPRG, MRGPRG-AS1, MRGPRE, OR52E6, OR56A3, OR56A5, OR52N2, OR52E4, TRIM34, TRIM5, LINC01097,
NKX3-2, LINC01096, MIR5091, TRIM6, TRIM6-TRIM34, CARS1, PACRGL, BOD1L1, LOC100505912, C1QTNF7, CPEB2, AMPD3, TDO2, ASIC5, GUCY1B1, DENND5A, STK33, MIR572, HS3ST1, KRTAP5-3, FAM99A, MIR4686, TH, INS, KCNQ1OT1,
PGAP2, RHOG, NUP98, MIR4687, IRAG1-AS1, MAP9, OR2AG1, OR6A2, OR10A5, OR52I2, OR52I1, OR51E2, TRIM68, OR51D1, OR51F1, OR51E1, OR52K1, TSSC2, TRIM21, LOC100506082, CHRNA10, RRM1, ART1, OR52B4, LRRC7,
SMPD1, CAVIN3, CNGA4, APBB1, MRPL17, GVINP1, OR2AG2, CCKBR, OR56A4, OR56A1, OR56B1, OR52D1, OR52N4, OR52H1, UBQLN3, UBQLNL, OR51M1, OR51B6, OR51B2, OR52B6, OR51B4, OR51I1, DKK3, LINC01085, ZBED11,
CLRN2, CD38, MED28, CC2D2A, LAP3, CPEB2-DT, DCAF16, FGFBP2, TAPT1, FGFBP1, TAPT1-AS1, IL1RAPL1, DCHS2, CYP4X1, TOLLIP-DT, MUC2, TOLLIP, LMNTD2, LRRC56, RASSF7, HRAS, SLC25A22, POLR2L, RPLP2, PIDD1,
SNORA52, TSPAN4, CEND1, MUC6, LOC171391, EPS8L2, CHID1, GATD1, TNNT3, MIR4298, TNNI2, SYT8, LSP1, MIR483, INS-IGF2, IGF2-AS, IGF2, ARFIP1, DUX4L4, USP47, TUB, OR51G2, OR51G1, OR51T1, PLCD3,
OR51I2, OR52R1, OR51F2, OR51S1, OR52K2, OR52M1, ART5, HSP90AB2P, SOD3, MIR573, RAB28, DHX15, ILK, RRP8, TAF10, TIMM10B, ARFIP2, TRIM3, FHIP1B, C11orf42, OR52B2, OR52W1, DCHS1, TPP1, NCAPG,
SLCO4C1, BST1, OR56B4, OR51L1, MMP26, OR52E2, OR52J3, OR52A1, OR52A5, OR51Q1, HBBP1, HBD, HBE1, HBB, C11orf40, ANAPC4, SEPSECS, PI4K2B, SEPSECS-DT, TMEM131L, FREM2, QDPR, FBXL5, FAM184B, ADGRA3,
ANXA2, RNH1, MUC5B, MIR210, MIR210HG, LOC143666, PNPLA2, CD151, CRACR2B, SCT, IRF7, TMEM80, CDHR5, DRD4, AP2A2, NOC3L, PKP3, SIGIRR, PTDSS2, MIR548D1, MIR548AA1, NLRP6, PGGHG, IFITM5, LMO1,
SEL1L3, HPX, SLCO6A1, HBG1, OR51V1, ZCCHC4, TBC1D19, MRPL23, SYT9, CHRNA6, THAP1, MIR4469, DKK4, VDAC3, BRSK2, PHRF1, DEAF1, STIM2, TRIM22, GUCY1A1, IFITM2, IFITM1, IFITM3, KCNIP4-IT1, PPFIBP2,
OLFML1, GBA3, OR52L1, ZNF215, POLB, KAT6A, RNF170, SMIM19, ANO9, AP3M2, B4GALNT4, MIR4741, RBBP8, POTEA, FNTA, HGSNAT, POMK, DNHD1, DENND2B, CCDC149, TALDO1, TMEM41B, HOOK3, CLNK, CHRNB3,
MC1R, TUBB3, SPIRE2, CENPBD1P, TCF25, DEF8, LGI2, GINS4, FRG2, PRDM7, OR52E8, IRAG1, PSMD13, HBG2, MIR486-1, NKX6-3, SLC4A10, IKBKB, PLAT, MICAL2, IDO1, GOLGA7, SLC20A2, AFG3L1P, TCIM,
PCDH7, PPARGC1A, TEAD1, BET1L, CIMAP1A, RIC8A, SIRT3, MRPL23-AS1, H19, MIR675, ADAM2, SFRP1, LCORL, MBP, SLIT2, URAHP, GAS8-AS1, DRC4, TMEM223, TMEM179B, TAF6L, POLR2G, ZBTB3, TRPC2, STIM1,
RMC1, NPC1, LDB2, PROM1, GRIK4, CABYR, ANKRD29, GPRC5A, DBNDD1, RIOK3, TTC39C, CABLES1, TIAM1, MIR320C2, OR5E1P, LOC283299, LAMA3, PHKA1, GPAT4, SBF2, OSBPL5, SUCLG2, ICE2, CPNE4, IMPACT,
HRH4, OSBPL1A, PLCE1, VPS13B, FRG1, LOC100132741, LINC00891, ITPR2, ALG14, SS18, PSMA8, SKAP1, CITED1, RPS4X, TAF1, OGT, INGX, GALNT18, AQP4, PIN4, ERCC6L, CXCR3, GCNA, RPS26P11, PCAT18,
PRSS58, LOC729950, FLJ44635, GJB1, ITGB1BP2, NONO, ZMYM3, HDAC8, DLG3, SLC35D4, TAF4B, MPP7, AQP4-AS1, FOXO4, CXorf65, SNX12, IL2RG, SLC7A3, CCZ1, CFAP97, OR5P2, PPP1R10, ABCF1, MIR877, PRR3,
MRPS18B, KCNQ1, MED12, NLGN3, RTL5, TEX11, WWC2-AS2, CIBAR1P2, LOC389247, ING2, LRP2BP, ANKRD37, SLC25A4, CLDN22, CLDN24, WWC2, KCTD1, HSP90AA4P, ANK1, TRAPPC11, RWDD4, CDKN2AIP, CFAP96, CCDC110, UFSP2,
B4GALT6, SLC25A52, IDO2, KCNQ3, MIR302F, GOLGA6L4, TTR, PDLIM3, SNX25, DSC2, DSC1, TRAPPC8, RNF125, PARD3B, CASP3, HLA-H, DIP2C, DSC3, LOC100652770, RNF138, LINC01093, SLED1, LOC728175
